regulation of signal transduction
Drosophila melanogaster, Gene Ontology annotations

Any process that modulates the frequency, rate or extent of signal transduction.

Identifier: GO:0009966
Parent terms: is a regulation of cell communication; is a regulation of signaling; is a regulation of response to stimulus
Regulates: regulates signal transduction
Child terms with annotated genes: regulation of cytokine-mediated signaling pathway (12); signal complex assembly (1); regulation of G protein-coupled receptor signaling pathway (36); regulation of smoothened signaling pathway (94); regulation of Toll signaling pathway (41); regulation of Notch signaling pathway (89); positive regulation of signal transduction (466); negative regulation of signal transduction (444); adaptation of signaling pathway (4); regulation of Wnt signaling pathway (114); regulation of vascular endothelial growth factor receptor signaling pathway (8); regulation of Roundabout signaling pathway (1); regulation of signal transduction by receptor internalization (1); regulation of fibroblast growth factor receptor signaling pathway (14); regulation of insulin-like growth factor receptor signaling pathway (3); regulation of sevenless signaling pathway (14); regulation of insulin receptor signaling pathway (54); regulation of pattern recognition receptor signaling pathway (66); regulation of transmembrane receptor protein serine/threonine kinase signaling pathway (70); modulation of excitatory postsynaptic potential (1); regulation of torso signaling pathway (9); extracellular regulation of signal transduction (1); regulation of ERBB signaling pathway (60); regulation of intracellular signal transduction (431); regulation of netrin-activated signaling pathway (1); regulation of neuronal signal transduction (1); regulation of receptor signaling pathway via STAT (36); regulation of integrin-mediated signaling pathway (3); regulation of apoptotic signaling pathway (29); regulation of semaphorin-plexin signaling pathway (2)
Aspect: biological process
Further genes annotated only to more specific terms: 857
Evidence codes: IBA biological aspect of ancestor; IEA electronic annotation; IGI genetic interaction; ISS sequence or structural similarity

Genes annotated directly (4):
- CG4972 (uncharacterized protein): involved in, IEA; IBA
- ex (expanded): involved in, IGI with Mer PMID:16581517
- Mer (Merlin): involved in, IGI with ex PMID:16581517
- Spec2 (Spec2): involved in, ISS

Genes annotated directly: involved in, IEA (26):
CG12620 CG3356 CG3793 CG4238 CG5087 CG6380 ctrip dally dlp Egfr Hecw HERC2 Herc4 HUWE1 hyd I-2 Lrrk puf Rab23 Spred sty Su(dx) Tap42 Ube3a Usp47
wts

Genes annotated directly: involved in, IBA (23):
CG15177 CG2256 CG3251 CG3565 CG44422 CG5890 CG7646 Cka cmpy d-cup fmt Frq1 Frq2 Gprk1 Gprk2 HSPBAP1 JMJD5 JMJD7 melt Nca otu sowi sunz
